Organism: Homo sapiens
Source: Human Phenotype Ontology gene annotations

Genes with this phenotype in their diseases (11):
- TG (thyroglobulin): thyroid dyshormonogenesis 3 (OMIM:274700, 6/6)
- CDK4 (cyclin dependent kinase 4): primary autosomal recessive microcephaly 31 (OMIM:621507, 2/5)
- CPE (carboxypeptidase E): BDV syndrome (OMIM:619326, 3/3)
- POU1F1 (POU class 1 homeobox 1): pituitary hormone deficiency, combined, 1 (OMIM:613038, 1/1)
- OTX2 (orthodenticle homeobox 2): syndromic microphthalmia type 5 (OMIM:610125, 1/6)
- EEFSEC (eukaryotic elongation factor, selenocysteine-tRNA specific): neurodevelopmental disorder with progressive spasticity and brain abnormalities (OMIM:621102, 1/3)
- IRS4 (insulin receptor substrate 4): hypothyroidism, congenital, nongoitrous, 9 (OMIM:301035)
- TBL1X (transducin beta like 1 X-linked): hypothyroidism, congenital, nongoitrous, 8 (OMIM:301033, 7/17)
- MADD (MAP kinase activating death domain): deeah syndrome (OMIM:619004, 3/13)
- GLI2 (GLI family zinc finger 2): postaxial polydactyly-anterior pituitary anomalies-facial dysmorphism syndrome (OMIM:615849, 1/1)
- NKX2-5 (NK2 homeobox 5): hypothyroidism, congenital, nongoitrous, 5 (OMIM:225250, 4/4)

Phenotype: Decreased circulating free T4 concentration
A reduced concentration of free thyroxine (fT4) in the blood circulation.
Identifier: HP:0033078
Synonyms: Decreased circulating free T4 level
Parent terms: is a Abnormal circulating free T4 concentration
